Organism: Xenopus tropicalis
Source: Alliance of Genome Resources disease annotations
Further genes annotated only to more specific terms: 705
Evidence codes: IEA electronic annotation

Associated genes (28):
- cd14 (CD14 molecule): implicated via orthology, IEA based on CD14 (Hsa)
- chuk (component of inhibitor of nuclear factor kappa B kinase complex): marker via orthology, IEA based on Chuk (Rno)
- col1a1 (collagen, type I, alpha 1): marker via orthology, IEA based on Col1a1 (Rno)
- col2a1 (collagen, type II, alpha 1): implicated via orthology, IEA based on Col2a1 (Rno)
- ctla4 (cytotoxic T-lymphocyte associated protein 4): implicated via orthology, IEA based on CTLA4 (Hsa)
- dpp10 (dipeptidyl-peptidase 10 (inactive)): implicated via orthology, IEA based on DPP10 (Hsa)
- esr1 (estrogen receptor 1): implicated via orthology, IEA based on ESR1 (Hsa)
- gata3 (GATA binding protein 3): marker via orthology, IEA based on Gata3 (Rno)
- gpx1 (glutathione peroxidase 1): marker via orthology, IEA based on Gpx1 (Rno)
- hnmt (histamine N-methyltransferase): implicated via orthology, IEA based on HNMT (Hsa)
- ifng (interferon gamma): marker via orthology, IEA based on Ifng (Rno)
- il10 (interleukin 10): marker via orthology, IEA based on IL10 (Hsa)
- il18rap (interleukin 18 receptor accessory protein): implicated via orthology, IEA based on IL18RAP (Hsa)
- itgb3 (integrin subunit beta 3): implicated via orthology, IEA based on ITGB3 (Hsa)
- LOC100496055 (pulmonary surfactant-associated protein D): implicated via orthology, IEA based on Sftpd (Rno)
- LOC108647333 (mucin-2-like): marker via orthology, IEA based on Muc5ac (Rno)
- mmp9.2 (matrix metallopeptidase 9 gene 2): implicated via orthology, IEA based on MMP9 (Hsa)
- ms4a1 (membrane spanning 4-domains A1): implicated via orthology, IEA based on MS4A2 (Hsa)
- muc5ac (mucin 5AC, oligomeric mucus/gel-forming): marker via orthology, IEA based on Muc5ac (Rno)
- nos2 (nitric oxide synthase 2): marker via orthology, IEA based on Nos2 (Rno)
- ptgs2 (prostaglandin-endoperoxide synthase 2): marker via orthology, IEA based on Ptgs2 (Rno)
- sell (selectin L): implicated via orthology, IEA based on SELP (Hsa)
- selp (selectin P): implicated via orthology, IEA based on SELP (Hsa)
- serpina1 (serpin peptidase inhibitor, clade A (alpha-1 antiproteinase, antitrypsin), member 1): implicated via orthology, IEA based on SERPINA1 (Hsa)
- sod1 (superoxide dismutase 1): marker via orthology, IEA based on Sod1 (Rno)
- tacr1 (tachykinin receptor 1): implicated via orthology, IEA based on Tacr1 (Rno)
- tnf (tumor necrosis factor): implicated via orthology, IEA based on TNF (Hsa) | marker via orthology, IEA based on Tnf (Rno)
- XB5952892 (uncharacterized XB5952892): implicated via orthology, IEA based on Sftpd (Rno)

Disease: bronchial disease
A lower respiratory tract disease that affects the airways leading into the lungs, which is caused due to inflammation of the bronchi and bronchioles, infection, or blockage.
Identifier: DOID:1176
Synonyms: bronchial diseases
Parent terms: is a lower respiratory tract disease
Child terms with annotated genes: bronchopneumonia (2); asthma (391); bronchitis (36); Bronchial Neoplasms (393); bronchiectasis (26)
